# Scn3b

Organism: Mus musculus
Source: miEAA, NPInter mature

microRNAs (2):
- mmu-miR-125b-2-3p
- mmu-miR-486a-5p
